Set: ntf3
Species: Homo sapiens
Database: Harmonizome dataset GeneRIF Biological Term Annotations
Description: neurotrophin 3. The protein encoded by this gene is a member of the neurotrophin family, that controls survival and differentiation of mammalian neurons. This protein is closely related to both nerve growth factor and brain-derived neurotrophic factor. It may be involved in the maintenance of the adult nervous system, and may affect development of neurons in the embryo when it is expressed in human placenta. NTF3-deficient mice generated by gene targeting display severe movement defects of the limbs. The mature peptide of this protein is identical in all mammals examined including human, pig, rat and mouse. [provided by RefSeq, Jul 2008] (NCBI Entrez Gene Database, 4908)
Set type: biological term
Association: gene-biological term associations from literature-supported statements describing functions of genes
Measurement: association by literature curation

Genes (4):
- MIR200C (microRNA 200c)
- NTF3 (neurotrophin 3)
- NTRK2 (neurotrophic receptor tyrosine kinase 2)
- NTRK3 (neurotrophic receptor tyrosine kinase 3)
